Organism: Macaca mulatta
Source: Gene Ontology annotations
Aspect: biological process
Evidence codes: IBA biological aspect of ancestor; IEA electronic annotation

Genes annotated directly (3):
- AASS (aminoadipate-semialdehyde synthase): involved in, IEA; IBA
- ALDH7A1 (aldehyde dehydrogenase 7 family member A1): involved in, IEA; IBA
- PIPOX (pipecolic acid and sarcosine oxidase): involved in, IBA; IEA

Genes annotated directly: involved in, IEA (7):
AADAT CRYM DLD DLST ECHS1 GCDH SEC61A2

GO term: L-lysine catabolic process
The chemical reactions and pathways resulting in the breakdown of L-lysine.
Identifier: GO:0019477
Synonyms: L-lysine breakdown; L-lysine catabolism; L-lysine degradation
Parent terms: is a amino acid catabolic process; is a proteinogenic amino acid catabolic process
